E2F mediated regulation of DNA replication
Rattus norvegicus, Reactome, Enrichment Map gene sets

Identifier: 10184299
Note: members projected from human orthologs

Genes (10):
- Pola1 (DNA polymerase alpha 1, catalytic subunit)
- Pola2 (DNA polymerase alpha 2, accessory subunit)
- Ppp2ca (protein phosphatase 2 catalytic subunit alpha)
- Ppp2cb (protein phosphatase 2 catalytic subunit beta)
- Ppp2r1a (protein phosphatase 2 scaffold subunit A alpha)
- Ppp2r1b (protein phosphatase 2 scaffold subunit A beta)
- Ppp2r3b (protein phosphatase 2, regulatory subunit B'', beta)
- Prim1 (DNA primase subunit 1)
- Prim2 (DNA primase subunit 2)
- Rb1 (RB transcriptional corepressor 1)
